Microform holoprosencephaly
Homo sapiens, Orphanet rare diseases and associated genes

A benign form of holoprosencephaly characterized by midline defects without the typical HPE defect in brain cleavage and which can variably manifest with microcephaly, hypotelorism, midline cleft lip and/or flat nose, choanal stenosis, pyriform sinus stenosis, coloboma as well as a single median maxillary incisor.

Identifier: ORPHA:280200
Parent terms: is a Midline cerebral malformation

Associated genes (16):
- CDON (cell adhesion associated, oncogene regulated): disease-causing germline mutation(s)
- CRIPTO (cripto, EGF-CFC family member): disease-causing germline mutation(s)
- DISP1 (dispatched RND transporter family member 1): disease-causing germline mutation(s)
- DLL1 (delta like canonical Notch ligand 1): disease-causing germline mutation(s)
- FGF8 (fibroblast growth factor 8): disease-causing germline mutation(s)
- FGFR1 (fibroblast growth factor receptor 1): candidate gene tested, (not yet assessed) PMID:27363716
- FOXH1 (forkhead box H1): disease-causing germline mutation(s)
- GAS1 (growth arrest specific 1): disease-causing germline mutation(s)
- GLI2 (GLI family zinc finger 2): disease-causing germline mutation(s)
- NODAL (nodal growth differentiation factor): disease-causing germline mutation(s)
- PTCH1 (patched 1): disease-causing germline mutation(s)
- SHH (sonic hedgehog signaling molecule): disease-causing germline mutation(s), PMID:11471164
- SIX3 (SIX homeobox 3): disease-causing germline mutation(s)
- SUFU (SUFU negative regulator of hedgehog signaling): candidate gene tested, (not yet assessed) PMID:27363716
- TGIF1 (TGFB induced factor homeobox 1): disease-causing germline mutation(s)
- ZIC2 (Zic family zinc finger 2): disease-causing germline mutation(s)
